microRNA set: negative regulation of metalloendopeptidase activity (GO:1904684)
Species: Rattus norvegicus
Database: miEAA, GO Annotations indirect mature

microRNAs (2):
- rno-miR-21-5p
- rno-miR-222-3p
